microRNA: hsa-miR-375-3p (part 2 of 2)
Species: Homo sapiens
Database: DIANA-TarBase v9

Targets supported by PAR-CLIP, continued:
NT5DC2, EIF3B, FAM171B, MPDU1, CABIN1, SMIM12, ABR, MATR3, MRTFB, ARHGEF2, NUP88, GSR, DNAJA1, RRP15, TARBP2, YY1, COX11, LSM8, SART3, SF3B4, NTSR1, XPNPEP3, LPL, YWHAB, MXI1,
ZNF609, CKAP5, DHX40, KCNMA1, PAWR, FEM1B, NOC2L, CSNK1D, SRRM2, LAMB2, NSMCE2, SERBP1, B3GNT2, ARGLU1, HIKESHI, RAD54B, HSPA4, LENG8, KPNA6, DYNLRB1, RABEP1, ZNF652, MRPL3, NRDE2, ST6GALNAC6,
RBM3, SPTSSA, BZW1, BBX, PCMTD1, LY6E, SF3B3, CFAP97, SNRNP200, SNRNP40, EIF4A3, EIF5, TRAM1, SMARCA4, HDGF, ANAPC15, STIP1, COLGALT1, AKAP1, CCDC93, IGF2BP1, CNP, MINK1, SLC71A1, DHX16,
PGK1, GET3, PABIR1, THAP12, FMR1, RPL37A, VCP, DDB1, PDIA4, STX3, ATXN7L3, NFAT5, MRPL17, RANBP6, EIF3C, CPEB3, TOMM20, HDLBP, SPTLC2, TTC1, TMEM184C, PAF1, TXLNA, PGS1, RPL10A,
ZNF318, SLC9A6, HCCS, ZNF618, MAF1, TMEM87A, CBARP, CHMP4B, C1GALT1, SON, DCAF5, IARS1, SIK2, RDX, LIF, RIPK2, ENSG00000254692, SMG8, EBNA1BP2, TTF1, MGAT4B, XYLT1, ANXA5, EIF2S1, SAFB,
PMPCB, RBM26, UNC13A, ATP6V0D1, CHERP, CDC42EP4, RC3H2, MED13, CNOT3, NDUFB10, DIXDC1, IRS2, SDHA, VRK3, OSBPL5, SRRM1, SRGAP1, NAA10, SERPINB5, PPP4C, PA2G4, IQCE, CDC37, UBE2G1, RETREG3,
TOP1MT, GJA1, ARPC3, SEMA6A, RAD21, ERVK3-1, CALM1, WDR1, NKX6-1, NFRKB, CPSF7, PUF60, HMG20A, TAF1D, TPD52L1, MRPL20, OSGEP, CLPX, PIP4P1, NRF1, ATP5PB, HNRNPU, RPL23, IGBP1, HNRNPC,
TAF7, COTL1, FNDC3B, KMT2B, ARIH1, RPL26, EIF5B, FAM168B, CHD7, SH3PXD2A, SHPRH, WDR33, DCAF12, DNAJC15, TENT4B, LRCH3, AGPAT5, VIRMA, H2AC16, WDR6, ZFYVE26, MSANTD4, MRPS33, H2AC6, ZBTB44,
HNRNPA2B1, PSMD8, REXO1, AP3D1, CNN2, NDUFS1, CLK3, INTS1, MBOAT2, VPS4A, CEP20, AZIN1, RNF10, CSE1L, KICS2, HSPH1, ACIN1, STK10, ENSG00000260272, GTPBP2, STX6, WWTR1, ABCA3, MYL6, AQP3,
CWC22, SHMT2, JUP, ZC3H4, RBM5, POLG, SOCS4, PNISR, HGS, RAI1, ZNF462, BAG6, CLSTN1, TMEM132A, KEAP1, CCND1, RUNX1, SGTA, IQSEC1, SLC20A1, FDFT1, VEZT, CXCL5, TBC1D14, SFSWAP,
ENO1, MARK2, GNPTAB, EPHA2, ANKRD13B, SLC16A9, PPP2CA, SERINC3, PRPF31, SEC31A, UBE2D4, PPP4R3A, APP, SLC43A2, MAP2K7, BCLAF3, GPBP1, TOMM70, TXNDC5, HEATR1, CLIC1, EZR, ARHGAP5, UBL5, DDR1,
HSF1, PLCG1, PLK2, SELENOF, EXT2, KMT2A, KLC4, GNL2, MTIF3, SMG5, ZBTB35, PSPC1, BCL9L, PDS5B, SLC44A2, PSMB1, ANP32B, ACAP3, RPL14, CHMP5, ENSG00000263020, DAB2IP, ERMP1, CDK16, COA8,
SETX, DCBLD2, CCNB1IP1, LUZP1, SPEG, TPM3, ANXA7, PARP1, LSG1, C6orf62, SRSF6, SBF1, CYC1, SHOC2, ENSG00000257390, XPO1, SAMD4B, PAGR1, RAB5A, DCP2, SLC3A2, IDH1, GCLC, NUP50, GRPEL1,
KBTBD2, FIP1L1, TRMT10C, MICAL2, CENPX, AZI2, DUSP16, NDUFC1, GDF15, TENT5A, PQBP1, SREK1, KCTD2, H1-2, PSMD7, FUT1, AAMP, SUPT16H, MED6, HUWE1, KRIT1, KMT2C, EFNA1, RAP2B, RLIM,
MTRFR, YWHAG, EIF3M, NUP153, PSD3, RALGAPA2, RNF216, HAT1, ANKRD17, HSP90AB1, SLC7A6OS, ATP5F1B, METTL16, ZNF326, ZFP64, NPNT, PSMD11, OXSR1, FBXO38, MRPL37, SH3BGRL3, HNRNPDL, SNIP1, WWP2, CEP170B,
TBL3, CCNH, SLC7A1, DDIT3, ANP32E, ALS2, EAPP, RNF138, CLTC, TRIM35, ZCRB1, ATF7IP, ZNF598, ELFN2, DCP1A, UBE3C, TMED10, UTP20, EDRF1, EZH2, NFIC, H1-0, BAZ1B, ARAP1, ELOA,
DNM2, SH3RF1, DDX6, DDX54, CCDC6, MYD88, USP37, PTPRU, AKAP11, TSLIG1, NAP1L2, AMBRA1, NDUFA13, BTBD3, MAP7D1, GOLGA2, NAGS, PXN, TMA7, C9orf78, TOPORS, SRSF1, NFIL3, VMP1, MYO9B,
IRF2BP2, SIPA1L3, PPP2R5B, MYO1C, KITLG, ZBTB1, EPC1, DCTN2, HAPSTR1, CHUK, UBQLN2, BRD3, MACO1, MTMR12, SMC1A, STARD13, PMEPA1, CHMP2B, TAF1, DNMT3A, ARFGEF1, SLC7A5, ARCN1, PCDH1, RPL3,
SNRPD1, KIF21B, SIN3A, PRPS2, PRRC2C, HIVEP2, ADIPOQ, DCAF11, EIF3L, HARS1, CCT4, CDR2, TEAD1, USO1, DIS3L2, DDI2, BUB3, PLXNB2, STRAP, CHD4, FOXK1, ONECUT2, ZMYND11, UBR4, ODC1,
PRPF3, CNOT6L, EDARADD, UBE2I, BLTP2, ERC1, CLU, CCAR1, DERL1, SERTAD2, RBM12B, CAPZA1, COPG1, SMG7, PRPF39, PTPN2, LRRC8D, MYO19, CREBBP, YWHAE, ORMDL3, RBBP5, PPL, HSPA5, ITPR2,
PGM1, CDC42, YTHDC1, SESN3, CGGBP1, HSPA4L, ELF3, MRPL52, WIPI2, LIN7C, INO80C, UGCG, DDB2, FNBP1, LAMB3, FKBP4, NUDC, ATF5, HNRNPUL2, SIN3B, TGFBR2, UNG, ARHGDIA, BAIAP2L1, ZFR,
HNRNPAB, SNRPG, CDC5L, ACBD3, PKD1, FOXM1, DNTTIP1, AP2M1, PPP1R10, TSPYL1, TAX1BP1, PNPO, HYOU1, NFX1, CDC42SE1, NRDC, PUS1, EDC3, RASSF3, DDX42, HARS2, SOX4, SLC9A5, NHSL3, LSM3,
PTP4A2, RPL36, HNRNPUL1, DRG1, MYO9A, ZNF81, RXRA, LATS2, SHANK3, BCL7A, ZNF746, SLC35H1, GTF2E1, P4HB, SYNGAP1, BICD2, GSE1, IPO7, PTTG1IP, CREBZF, CXCL1, PMAIP1, TNPO2, BAIAP2, MPZL1,
CIPC, SAMTOR, GSPT1, NEO1, TWSG1, MAZ, ELK3, ZNF217, SACS, ECH1, DRAM2, ABCB6, LUC7L3, WNK1, ZCCHC14, NDRG1, LDOC1, XRCC5, FUNDC1, MAGED1, H4C3, PIGO, ANKRD11, FERMT1, PLCXD1,
DSP, PSMB3, NBPF1, KIF3A, EIF2AK2, MT-CYB, SUCLA2, SCAF11, ARIH2, NPC2, YPEL5, RPS3, PIN1, RUVBL1, GATAD2A, ATP1A3, GIT1, RCN2, NUDT14, MAP1LC3B2, TBC1D20, IMMT, UBTD2, YWHAH, PEG10,
CCDC157, RAB11FIP3, SLC1A5, GPATCH2L, PABPC4, SBF2, CALD1, CDC34, RPL28, ELF1, SPRYD4, PSTPIP2, PKN2, BIRC2, RAC1, RAP1GAP, KCTD3, RELL1, TMPRSS2, MAL2, TRMU, UBE2D3, DBR1, PHOSPHO2, GNL3,
RNF25, NET1, PCDH7, CTTN, CTNNA1, NOTCH2, DOCK5, LDLR, DLG3, SSBP1, YLPM1, TLE3, PPP2R5D, CSK, PSMD3, CAPN7, AARS1, NR2F1, GGA3, CCDC186, MED1, CDK13, ZC3H12C, MCL1, EXOC8,
MINDY4, PRPF38A, MAPK7, PSMD12, PXK, KIF13B, KRI1, SRSF11, TRAPPC1, NUMB, UBA2, MACROH2A1, PRPF40A, FLII, STAM, DIDO1, LIMK1, AIMP1, PRR14L, UBE2E3, CCDC82, HSP90AA1, RIMOC1, UBA1, EIF4B,
LRRC57, ITPR3, ZBTB40, DR1, SETD5, SLC38A2, HOXA5, ZFAND5, ATXN2L, CELF1, PRNP, ARHGEF7, TIMCC, GOT1, SLC35A2, PRKCA, FNBP1L, ATP6V1G1, MRPL32, RBM8A, TUBGCP2, PIKFYVE, RAB23, RNF167, PNPLA8,
APLP2, ZIC2, RIMS3, TLL2, HSP90B1, KDM5A, SLC50A1, CEP97, NFIB, PLIN3, BICRAL, URB1, BIRC6, MTCL1, DCXR, PRKACA, ITGA8, ARHGEF12, PPP1CC, TANC2, SPATA2, AK3, OGA, CYFIP2, MLF1,
POMT2, DUSP4, LSM6, EEIG1, NIPSNAP1, PHF2, AKAP17A, SSU72, SOX13, MAP3K7, CNOT6, NRBP1, WDFY3, BTNL9, EMSY, SMAD4, ABLIM1, ID2, XRN2, ATP2A2, DDX23, TRRAP, SOD2, RBM19, SENP6,
MBD1, EIF3D, ACADVL, HAX1, ELK4, CPD, SNRNP27, ANP32A, TLN1, GORAB, NACC1, NUP93, DHX9, BLOC1S2, ENSA, LASP1, ETF1, ARL4C, KLHL28, CKS2, HDGFL2, POLR3F, HNRNPLL, AKAP8, RNF169,
CUX1, UAP1, ARHGEF5, APC, SSRP1, MAPRE2, PABPC1, RPS11, SEPTIN2, SETD2, PAXBP1, SYNRG, NIPAL1, DENND2A, H1-4, ARHGAP32, AMZ2, NUP98, EPHB4, CLIP1, RPE, ATN1, CCNY, ZNFX1, PUM1,
NAA60, TRAP1, CYRIB, ATP5ME, CCT3, SYMPK, UBTF, OSBP, TIMM50, RBM33, VPS35, CTCF, ITPKB, BMS1, AATF, DHX38, SINHCAF, ZHX1, HMGXB4, CANX, WASHC5, RPRD2, AFTPH, RBM15B, HECTD1,
RPS6KA5, GARS1, ATM, RFC1, GDI1, TIAM1, THBS1, TCF7L2, NUCKS1, CHST15, SCRIB, ZCCHC3, FAM32A, DNAJC9, TRIOBP, CEP350, RAD54L, CCNF, MTR, ARNT, GPCPD1, AHSA1, SAMD4A, PYGL, TPM4,
TAB2, PRRG4, HOXA9, EWSR1, EIF4H, MKRN2, POLR1D, SKI, NECAP1, FASN, INF2, IFNGR1, RANBP9, DNAJC8, CYTH1, TM9SF3, NACA2, RRP12, PPP1R12B, LRP1, NUDT3, LIN28B, REST, TFIP11, HIPK3,
EI24, MRPL51, NSMF, RIPK1, NFKB2, SYNGR2, AHDC1, NSA2, RGS2, COPS6, CAPRIN1, SLC4A7, DDX10, MEF2C, ELK1, PRPF8, HK1, MFAP1, ZFC3H1, JPT2, LRATD2, H2BC21, PPP4R2, LTBP3, EHD2,
YBX1, LRRC8A, GUCY1A1, BAG1, DUSP6, DHX8, ADAR, USP38, KIF1C, GEMIN4, CHTOP, BCORL1, LUC7L2, HPCAL4, C1orf52, MCFD2, EAF1, TCOF1, ABL2, OCLN, JPH1, DNAJB11, MAP1B, EHD1, LRRC58,
ATP5F1A, ZNF37A, CASP8AP2, MDN1, PTBP3, ARK2N, MICAL3, RANBP2, SRCAP, MBOAT7, TMED7-TICAM2, RPS24, SAT1, SYF2, MTSS2, RBBP6, TTC17, BTD, SMURF2, SUB1, KANSL2, PPIE, CDC50B, R3HDM1, TSLIG3A,
NSUN2, LARP1, WDR74, LARP6, SNN, RNMT, STAT1, FTL, UBE2R2, RPL8, ZC3H13, RELA, AFDN, ZFP36L1, CLINT1, GLG1, MON1B, RBM12, JADE1, WRAP53, COMMD6, PLBD2, LTBP2, HDDC3, ITPRID2,
DCLRE1C, UBAP2L, MYL12B, MRPS7, PSMD13, GOLIM4, FBXW11, MPHOSPH10, TSN, LIPA, CRK, NDUFAF2, RAB11FIP4, NCOA2, UBN2, FST, CALR, WDR83, CIZ1, UTP4, AP2S1, MAP7, GUSB, RBM23, SLCO4A1,
UPF3B, SMARCD1, PTPN3, ADGRL1, FAF2, SPECC1, LATS1, TRIM28, TMEM41B, BTF3, PSMA5, NCS1, INHBA, TNFRSF21, SUCO, PPP1R15A, E2F7, GRPEL2, RAB11FIP2, PHAF1, PPP1R37, ITGB1, CDC123, CDK6, LRSAM1,
CNBP, S100A11, AHCYL1, TARDBP, PDZD8, SLC25A1, TMED7, AKIRIN2, RIC1, HEBP2, SIAH2, EHBP1, TNRC18, UBE2L3, XRCC6, SF3A1, TRIM44, H2AC12, URB2, PAG1, PLD3, STT3B, RIF1, SAR1B, XRRA1,
KDM2A, RTKN, TPM1, NSD1, MAP3K9, HCN4, MAPKAP1, PPP1R15B, MLX, CUL4A, ATP6AP2, PPP1CB, ACTR3, ZNF335, CITED2, HSPA9, FNIP2, SLC39A1, TRMT10A, ERBB2, MT-ATP8, ARF1, EIF4G1, SLTM, TSPAN31,
EP300, TMEM11, MT-ND5, MMACHC, DHX15, ATP5MJ, VCAN, SH2D4A, UBE2K, ZNF687, KCMF1, PLEC, UBR5, SFPQ, MIER3, PSAP, SPATS2

Targets supported by PAR-CLIP, RNA-Seq (179):
AEBP2, ALDH3A2, ANKRD40, ANLN, ARHGAP11A, ARRB2, ASF1B, ASPH, ATAD2, BCL10, BIRC5, BRCA2, BRI3BP, BTBD7, BUB1, BUB1B, CBLN2, CBX3, CCDC14, CCDC150, CCDC59, CCDC88A, CCNA2, CCSAP, CDC25B,
CDC6, CDK2, CDK5RAP2, CENPE, CENPF, CENPN, CENPQ, CEP162, CEP55, CHAF1B, CKAP2, CKAP2L, CLSPN, CNN3, COLEC12, COPS2, CRIM1, DCUN1D1, DCUN1D4, DDIAS, DEK, DHX36, DIS3, DNAJB4, DNAJC2,
EBAG9, EFCAB14, EFNB1, ESCO2, EXO1, FAM111A, FAM135A, FGFR1OP2, FIGNL1, GINS1, GOLGA4, GPATCH11, GPSM2, GTSE1, H2AC17, HAUS8, HMGB2, HMGB3, HMMR, HROB, IMPDH2, ITGB4, KIAA1191, KIF15, KIF18A,
KIF22, KIF23, KIF2C, KIFC1, KLF4, KNL1, KRT8, LANCL1, LDHB, LMNB2, MAT2B, MBNL1, MCM10, MCM3, MCM4, MCM7, METTL2B, MINDY2, MKI67, MTDH, MTRR, MYBL2, MYO5B, MZT1, NAT10,
NCAPD2, NCAPD3, NCAPG2, NCAPH, NCOA7, NEK2, NEMP1, NHEJ1, NR1D1, NUSAP1, ODF2, PGM2, PGRMC1, PHTF2, PIK3C2A, PIP4P2, PLK1, POLQ, POLR3G, PPARGC1B, PPIL1, PPP1R2, PRC1, PRDX1, PSIP1,
PTTG1, RACGAP1, RAD51AP1, RCC1, RELCH, REV3L, RFC3, RFC4, RLIG1, RMI1, RRP1B, SACK1D, SENP2, SET, SGO2, SH3BP5, SKA1, SLC35B4, SNX5, SPAG5, STEAP2, STX11, SUPT20H, TBC1D4, TCF20,
TIMELESS, TMED5, TNFRSF11A, TNIK, TOB2, TOMM40, TOP2A, TPR, TPX2, TRIM25, TSC22D2, TTC7B, TUBB4B, TUBGCP4, TXNRD1, TYMS, UACA, UBE3A, UHRF1, USF1, USP1, USP10, USP46, WBP1L, YARS1,
ZCCHC9, ZFHX4, ZFP36L2, ZWINT

Targets supported by PAR-CLIP, qCLASH (4):
CBX4, JUN, MT-ATP6, PLOD1

Targets supported by RNA-Seq (668):
ABCC2 ABCD2 ABI3 ABRACL ACAD10 ACAT2 ACBD7 ACKR3 ACKR4 ACOT1 ACSL3 ADAMTS18 ADAMTS6 ADGRG6 ADIRF ADORA2A ADPGK ADSS1 ADSS2 AIF1L AKAP7 ALDH3B1 ALDH6A1 ALDOC ALMS1
AMD1 AMMECR1 ANGPTL5 ANK1 ANKRD26 ANKRD55 APCDD1L APOBEC3B APOL3 APOL4 APOLD1 AQP1 ARHGAP11B ARHGAP18 ARHGAP33 ARHGAP4 ARHGEF37 ARHGEF39 ARL2BP ARPIN AS3MT ASB3 ASPM ATAD5 ATCAY
ATF4 ATOH8 ATP8A1 ATPAF1 AUNIP AURKA AURKB B3GALNT1 BAHCC1 BCL2L11 BHLHA15 BIRC3 BKGD BMAL2 BMX BORA BRCA1 BRCC3 BTN3A1 BTN3A2 C17orf67 C18orf54 C1QBP C8orf48 CAAP1
CAND2 CAPRIN2 CASP7 CASP8 CAVIN2 CCDC117 CCDC121 CCDC138 CCDC152 CCDC167 CCDC169 CCDC18 CCDC68 CCL2 CCL28 CCNA1 CCNB1 CCNB2 CCR10 CD200 CD34 CD68 CDC20 CDC25C CDC45
CDC7 CDCA2 CDCA3 CDCA7 CDCA7L CDCA8 CDIN1 CDK1 CDKL1 CDKN2C CDKN3 CDT1 CENPA CENPI CENPK CENPL CENPM CENPO CENPP CENPU CEP128 CEP135 CEP152 CEP19 CEP192
CEP290 CEP295 CEP72 CEPT1 CFAP418 CFAP69 CFP CGNL1 CHAF1A CHAMP1 CHCHD4 CHEK2 CHKB-CPT1B CHPT1 CHRNA1 CHSY1 CIART CIDEA CIP2A CKS1B CLCN2 CLDN11 CLDN3 CLYBL CNOT11
CNR1 CNTLN CNTRL COBLL1 COG2 COL17A1 COQ3 COX20 CPA3 CPNE7 CPSF4 CRACDL CRLF3 CRTAC1 CRYBG1 CSTF2 CTSS CUTC CXXC5 CYB5R5 CYP1A1 CYP2S1 CYTL1 DACH1 DAZAP2
DBF4 DBF4B DBP DCAF12L1 DCLRE1B DDN DDX50 DDX60L DEPDC1 DEPDC1B DEPP1 DERL3 DESI1 DGLUCY DHCR24 DHFR DHRS13 DIAPH3 DIPK2B DLGAP5 DMC1 DNA2 DNAAF9 DNAH8 DNAJC16
DNMT1 DNMT3B DONSON DPH6 DPYD DSN1 DTL DUT DZIP1L EBF3 EBP EBPL ECT2 EFTUD2 EIF2A EIF5A2 ELOVL6 EME1 ENOPH1 ENOSF1 EPHA8 ERCC6L ERI1 ETFRF1 EVI2B
EXOSC2 EXOSC8 F2RL3 FAABTP FAM111B FAM124B FAM167B FAM221A FAM3C FANCA FANCB FANCD2 FANCI FBXO36 FBXO4 FBXO5 FCHO2 FEN1 FGF2 FIRRM FOXF1 FRMD5 FSTL5 FUZ G2E3
GABBR2 GABPB2 GAL GAR1 GAS2L3 GCHFR GCKR GCNT1 GCOM1 GEMIN2 GFM2 GIMAP1 GIMAP2 GIMAP4 GINS2 GINS4 GIPC2 GJA4 GMNN GNGT2 GPD1L GPR146 GPRC5B GRB14 GREB1L
GSTCD GTF2H3 GUCY1A2 GUF1 H2BC9 H3C15 H6PD HASPIN HIF3A HIRIP3 HJURP HLTF HMOX1 HOXB3 HOXB6 HOXD1 HOXD3 HPDL HSPA12B HTR2B HYAL1 HYCC1 ICAM1 IFI35 IFT70B
IFT80 IGF2BP2 IGFBP5 IL1RAP IL6R INCENP IRF1 ITGA6 ITGAX ITGB3BP JMJD7 JMJD7-PLA2G4B KDR KDSR KIF11 KIF14 KIF18B KIF19 KIF20A KIF20B KIF4A KLF15 KLF2 KLHL6 KLRG1
KRT15 L2HGDH L3HYPDH LAMP3 LEPR LFNG LGALS9 LHX6 LIN9 LIPE LMNB1 LMO7 LONRF2 LRR1 LRRC20 LRRC51 LRRC75A LRRCC1 LSM12 LSM5 LTB LTB4R LUM LXN LY6G5B
LYVE1 MALL MAP3K14 MAP3K3 MASTL MCM2 MCM5 MCM6 MCM8 MEF2B MELK MEOX2 MEST METAP1D METTL1 METTL2A MFSD8 MGARP MGME1 MILR1 MIS18BP1 MISO1 MLEC MNS1 MRAP2
MRE11 MRGBP MRTO4 MSH5 MSMP MTBP MTFR2 MTMR4 MTX3 MYBL1 MYEOV MYO5C MYRIP MYZAP N4BP3 NACC2 NANOS1 NBPF11 NBPF9 NCAM2 NCAPG NDC1 NDC80 NDP NEFH
NEIL3 NELFCD NEURL1B NEXN NFKBIZ NID2 NLE1 NLRC5 NOL8 NOS3 NQO1 NTHL1 NUDT4 NUDT4B NUF2 NUP37 NUP54 NXT2 OAS1 OBI1 ODAD2 OGFOD1 OIP5 OLFM3 OPRM1
ORC1 ORC2 ORC6 OSBP2 OTUD6B OXNAD1 PAFAH1B1 PAICS PALD1 PALS1 PAQR3 PARP2 PARPBP PASK PCDH12 PDE10A PDE6G PDZD4 PER2 PER3 PFAS PHEX PHF19 PHGDH PHLDA2
PIBF1 PIEZO2 PIF1 PIMREG PIR PLAC8 PLCE1 PLEKHA3 PLEKHA6 PLK4 PLLP PLS1 PLVAP PLXND1 PM20D2 POC1A POC1B PODXL PPFIBP2 PRIM1 PRIM2 PRKAA2 PRR11 PRR16 PRR7
PRRG1 PSAT1 PSMB10 PSRC1 PTGIS PUDP QKI RAB26 RAB28 RAD51 RALB RASGRP3 RASSF8 RBL1 RBM24 RBPJ RECQL4 RER1 RFC5 RFLNA RGCC RGS7BP RIBC2 RIDA RNASEH2A
RNF125 RPA1 RPL39L RPN2 RPUSD4 RSPO3 RSRC1 RUMY1 RUMY2 RUMY3 RUMY4 RUNDC3B S100A2 SAMD9 SAPCD2 SAR1A SASS6 SAXO6 SCHIP1 SCLT1 SEC23A SELE SEMA3D SEMA3G SETD7
SFR1 SGK3 SGMS2 SGO1 SHCBP1 SHISA3 SHMT1 SKA2 SKA3 SKP2 SLC16A7 SLC22A5 SLC25A10 SLC25A19 SLC25A40 SLC26A4 SLC38A5 SLC47A1 SLC7A11 SLC7A7 SLC8A3 SLCO2A1 SLFN11 SMC2 SMCHD1
SMIM10 SNRPA1 SNX6 SP100 SPATA12 SPC25 SPTB STAM2 STARD8 STEAP1B STIL STMN4 STRIP2 STRN SULF1 SULT1A3 SULT1B1 SULT1E1 SUV39H1 SYNE3 SYNJ2BP TACC1 TACC3 TAOK3 TBC1D5
TCAIM TCEA3 TCF12 TCF15 TCHP TEAD4 TEF TENT2 TENT5B TEX15 TFAM TFEC TFPI2 THEM4 THOC1 TICAM2 TICRR TIMM17A TIMM8A TIMM8B TK1 TLR3 TM4SF18 TMEM154 TMEM161B
TMEM170A TMEM171 TMEM41A TMEM64 TMEM71 TMEM88 TMEM91 TMEM97 TMPO TMT1A TNFRSF1B TNFRSF6B TNFSF10 TNFSF18 TNPO3 TOX TOX2 TPD52 TRAIP TRAPPC6B TRIM16 TRIM59 TRIM6 TRIP13 TROAP
TSPAN18 TSPAN8 TTF2 TTK TTLL5 TUB TUBA4A TUBGCP3 UBE2E2 UBXN2B UNC13B USP31 UXS1 VIPR1 VRK1 VWF WDHD1 WDR62 WNT9A WWC2 XAF1 XKR7 XPR1 XRCC2 XRCC3
YAP1 YPEL1 YWHAZ ZC3H12A ZDBF2 ZDHHC21 ZFP91 ZGRF1 ZHX1-C8orf76 ZMIZ2 ZNF169 ZNF438 ZNF488 ZNF595 ZNF614 ZNF778 ZNG1F ZYG11A

Targets supported by RNA-Seq, qCLASH (3):
BAG4, LRP5, RMDN3

Targets supported by qCLASH (10):
- FOSL2 (FOS like 2, AP-1 transcription factor subunit)
- HIC1 (HIC ZBTB transcriptional repressor 1)
- LIMS1 (LIM zinc finger domain containing 1)
- MT-CO3 (mitochondrially encoded cytochrome c oxidase III)
- MT-ND4 (mitochondrially encoded NADH dehydrogenase 4)
- PCDHA8 (protocadherin alpha 8)
- PRSS22 (serine protease 22)
- PSMB2 (proteasome 20S subunit beta 2)
- WEE1 (WEE1 G2 checkpoint kinase)
- ZNF281 (zinc finger protein 281)
